Disease: obstructive jaundice
Species: Mus musculus
Database: Alliance of Genome Resources disease annotations
Description: A cholestasis characterized by yellowish pigmentation of the skin and sclera due to high bilirubin levels resulting from biliary tract obstruction.
Identifier: DOID:13603
Synonyms: cholestatic jaundice; cholestatic jaundice syndrome; mechanical jaundice; obstructive hyperbilirubinemia
Parent terms: is a cholestasis; is a Jaundice
Child terms with annotated genes: hereditary spherocytosis (16)
Evidence codes: IEA electronic annotation

Associated genes (12):
- Adm (adrenomedullin): marker via orthology, IEA based on Adm (Rno)
- Alb (albumin): marker via orthology, IEA based on Alb (Rno)
- Ccl2 (C-C motif chemokine ligand 2): implicated via orthology, IEA based on Ccl2 (Rno)
- Cd14 (CD14 antigen): marker via orthology, IEA based on Cd14 (Rno)
- Cfh (complement component factor h): marker via orthology, IEA based on Cfh (Rno)
- Cfhr4 (complement factor H-related 4): marker via orthology, IEA based on Cfh (Rno)
- Gpt (glutamic pyruvic transaminase, soluble): marker via orthology, IEA based on Gpt (Rno)
- Hmgb1 (high mobility group box 1): marker via orthology, IEA based on Hmgb1 (Rno)
- Irf5 (interferon regulatory factor 5): marker via orthology, IEA based on Irf5 (Rno)
- Lbp (lipopolysaccharide binding protein): marker via orthology, IEA based on Lbp (Rno)
- Pcna (proliferating cell nuclear antigen): marker via orthology, IEA based on Pcna (Rno)
- Ucp2 (uncoupling protein 2 (mitochondrial, proton carrier)): marker via orthology, IEA based on Ucp2 (Rno)

Further genes annotated to more specific terms (16):
Slc4a10, Slc4a8, Add2, Sptb, Slc4a4, Slc4a5, Slc4a11, Klf1, Slc4a2, Epb42, Slc4a3, Slc4a1, Slc4a7, Ank1, Slc4a9, Spta1
